# RNA polymerase II promoter clearance

Organism: Homo sapiens
Source: Gene Ontology annotations
Aspect: biological process
Evidence codes: IDA direct assay; IEA electronic annotation; IMP mutant phenotype

A process that mediates the transition from the initiation to the elongation phases of transcription by RNA polymerase II, generally including a conformational change from the initiation conformation to the elongation conformation. Promoter clearance often involves breaking contact with transcription factors involved only in the initiation phase and making contacts with elongation specific factors.

Genes annotated directly (9):
- CDK11A (cyclin dependent kinase 11A): involved in, IDA PMID:40858114; IEA
- CDK11B (cyclin dependent kinase 11B): involved in, IDA PMID:40858114; IEA
- PPP1CA (protein phosphatase 1 catalytic subunit alpha): involved in, IDA PMID:39603239; IDA PMID:39603240
- PPP1R10 (protein phosphatase 1 regulatory subunit 10): involved in, IDA PMID:39603239; IDA PMID:39603240
- RPRD1A (regulation of nuclear pre-mRNA domain containing 1A): involved in, IMP PMID:22231121; IEA
- RPRD1B (regulation of nuclear pre-mRNA domain containing 1B): involved in, IMP PMID:22231121; IEA
- SUB1 (SUB1 regulator of transcription): involved in, IDA PMID:25308091
- TOX4 (TOX high mobility group box family member 4): involved in, IDA PMID:39603239; IDA PMID:39603240
- WDR82 (WD repeat domain 82): involved in, IDA PMID:39603239; IDA PMID:39603240

Identifier: GO:0001111
Synonyms: promoter clearance from RNA polymerase II promoter; promoter escape from RNA polymerase II promoter; promoter-paused RNA polymerase II release
Parent terms: is a promoter clearance during DNA-templated transcription; part of transcription by RNA polymerase II
